GO term: N-acetylglucosaminylphosphatidylinositol deacetylase activity
Species: Canis lupus familiaris
Database: Gene Ontology annotations
Description: Catalysis of the reaction: N-acetyl-D-glucosaminylphosphatidylinositol + H2O = D-glucosaminylphosphatidylinositol + acetate. This reaction is the second step of the biosynthesis of glycosylphosphatidylinositol (GPI), used to anchor various eukaryotic proteins to the cell-surface membrane.
Identifier: GO:0000225
Parent terms: is a hydrolase activity, acting on carbon-nitrogen (but not peptide) bonds, in linear amides; is a deacetylase activity
Aspect: molecular function
Evidence codes: IBA biological aspect of ancestor; IEA electronic annotation

Genes annotated directly (1):
- PIGL (phosphatidylinositol glycan anchor biosynthesis class L): enables, IEA; IBA
